Organism: Homo sapiens
Source: Enrichr library Tabula Sapiens
Set type: marker genes of a cell type
Resource: https://tabula-sapiens-portal.ds.czbiohub.org/

Genes (100):
- AREG (amphiregulin)
- ATP5F1E (ATP synthase F1 subunit epsilon)
- B2M (beta-2-microglobulin)
- BTG1 (BTG anti-proliferation factor 1)
- CCL4 (C-C motif chemokine ligand 4)
- CXCR4 (C-X-C motif chemokine receptor 4)
- EEF1A1 (eukaryotic translation elongation factor 1 alpha 1)
- EIF1 (eukaryotic translation initiation factor 1)
- FAU (FAU ubiquitin like and ribosomal protein S30 fusion)
- FOS (Fos proto-oncogene, AP-1 transcription factor subunit)
- FTH1 (ferritin heavy chain 1)
- FTL (ferritin light chain)
- GNLY (granulysin)
- H3-3B (H3.3 histone B)
- HLA-B (major histocompatibility complex, class I, B)
- HSP90AA1 (heat shock protein 90 alpha family class A member 1)
- IL7R (interleukin 7 receptor)
- JUND (JunD proto-oncogene, AP-1 transcription factor subunit)
- LCN1 (lipocalin 1)
- MT-ATP6 (mitochondrially encoded ATP synthase 6)
- MT-CO1 (mitochondrially encoded cytochrome c oxidase I)
- MT-CO2 (mitochondrially encoded cytochrome c oxidase II)
- MT-CO3 (mitochondrially encoded cytochrome c oxidase III)
- MT-CYB (mitochondrially encoded cytochrome b)
- MT-ND1 (mitochondrially encoded NADH dehydrogenase 1)
- MT-ND2 (mitochondrially encoded NADH dehydrogenase 2)
- MT-ND3 (mitochondrially encoded NADH dehydrogenase 3)
- MT-ND4 (mitochondrially encoded NADH dehydrogenase 4)
- MT-ND5 (mitochondrially encoded NADH dehydrogenase 5)
- NACA (nascent polypeptide associated complex subunit alpha)
- PTMA (prothymosin alpha)
- RPL10A (ribosomal protein L10a)
- RPL11 (ribosomal protein L11)
- RPL12 (ribosomal protein L12)
- RPL13A (ribosomal protein L13a)
- RPL14 (ribosomal protein L14)
- RPL15 (ribosomal protein L15)
- RPL18 (ribosomal protein L18)
- RPL18A (ribosomal protein L18a)
- RPL19 (ribosomal protein L19)
- RPL21 (ribosomal protein L21)
- RPL23A (ribosomal protein L23a)
- RPL26 (ribosomal protein L26)
- RPL27 (ribosomal protein L27)
- RPL27A (ribosomal protein L27a)
- RPL28 (ribosomal protein L28)
- RPL29 (ribosomal protein L29)
- RPL3 (ribosomal protein L3)
- RPL30 (ribosomal protein L30)
- RPL32 (ribosomal protein L32)
- RPL34 (ribosomal protein L34)
- RPL35 (ribosomal protein L35)
- RPL35A (ribosomal protein L35a)
- RPL36 (ribosomal protein L36)
- RPL37 (ribosomal protein L37)
- RPL37A (ribosomal protein L37a)
- RPL38 (ribosomal protein L38)
- RPL39 (ribosomal protein L39)
- RPL41 (ribosomal protein L41)
- RPL5 (ribosomal protein L5)
- RPL6 (ribosomal protein L6)
- RPL7A (ribosomal protein L7a)
- RPL8 (ribosomal protein L8)
- RPL9 (ribosomal protein L9)
- RPLP1 (ribosomal protein lateral stalk subunit P1)
- RPLP2 (ribosomal protein lateral stalk subunit P2)
- RPS11 (ribosomal protein S11)
- RPS13 (ribosomal protein S13)
- RPS14 (ribosomal protein S14)
- RPS15 (ribosomal protein S15)
- RPS15A (ribosomal protein S15a)
- RPS16 (ribosomal protein S16)
- RPS18 (ribosomal protein S18)
- RPS19 (ribosomal protein S19)
- RPS2 (ribosomal protein S2)
- RPS21 (ribosomal protein S21)
- RPS23 (ribosomal protein S23)
- RPS24 (ribosomal protein S24)
- RPS25 (ribosomal protein S25)
- RPS27 (ribosomal protein S27)
- RPS27A (ribosomal protein S27a)
- RPS28 (ribosomal protein S28)
- RPS29 (ribosomal protein S29)
- RPS3 (ribosomal protein S3)
- RPS3A (ribosomal protein S3A)
- RPS4X (ribosomal protein S4 X-linked)
- RPS5 (ribosomal protein S5)
- RPS6 (ribosomal protein S6)
- RPS7 (ribosomal protein S7)
- RPS8 (ribosomal protein S8)
- RPS9 (ribosomal protein S9)
- RPSA (ribosomal protein SA)
- SRGN (serglycin)
- TMSB10 (thymosin beta 10)
- TMSB4X (thymosin beta 4 X-linked)
- TPT1 (tumor protein, translationally-controlled 1)
- TSC22D3 (TSC22 domain family member 3)
- TXNIP (thioredoxin interacting protein)
- UBA52 (ubiquitin A-52 residue ribosomal protein fusion product 1)
- ZFP36L2 (ZFP36 like 2 zinc finger CCCH-type)

Gene set: Eye-dendritic Cell
